PIP3 Activates AKT Signaling R-HSA-1257604
Homo sapiens, Enrichr library Reactome 2022

Set type: genes taking part in a curated pathway
Resource: https://reactome.org/download-data

Genes (268):
AGO1, AGO2, AGO3, AGO4, AKT1, AKT1S1, AKT2, AKT3, AREG, ATN1, BAD, BTC, CASP9, CBX2, CBX4, CBX6, CBX8, CD19, CD28, CD80, CD86, CDKN1A, CDKN1B, CHD3, CHD4,
CHUK, CLSTN1, CNOT6L, COMMD3-BMI1, CREB1, CSNK2A2, CSNK2B, DPEP3, EED, EGF, EGFR, EGR1, EPGN, ERBB2, ERBB3, ERBB4, EREG, ESR1, ESR2, EZH2, FGF1, FGF10, FGF13, FGF16, FGF17,
FGF18, FGF19, FGF20, FGF22, FGF23, FGF3, FGF4, FGF5, FGF6, FGF7, FGF8, FGF9, FGFR1, FGFR2, FGFR3, FGFR4, FLT3, FLT3LG, FOXO1, FOXO3, FOXO4, FOXO6, FRK, FRS2, FYN,
GAB2, GATAD2A, GATAD2B, GDNF, GRB2, GSK3A, GSK3B, HBEGF, HDAC1, HDAC2, HDAC3, HDAC5, HDAC7, HOXC13, ICOS, IER3, IL1RAP, IL33, IL33R, INS, INSR, IRAK1, IRAK4, IRS1, IRS2,
JUN, KDM1A, KIT, KITLG, KL, KLB, LAMTOR1, LAMTOR2, LAMTOR3, LAMTOR4, LAMTOR5, LCK, MAF1, MAPK1, MAPK3, MAPKAP1, MDM2, MECOM, MKRN1, MLST8, MOV10, MTA1, MTA2, MTA3, MTOR,
MYD88, NEDD4, NR2E1, NR4A1, NRG1, NRG2, NRG3, NRG4, OTUD3, PDGFA, PDGFB, PDGFRA, PDGFRB, PDPK1, PHC1, PHC2, PHC3, PHLPP1, PHLPP2, PIGU, PIK3AP1, PIK3CA, PIK3CB, PIK3R1, PIK3R2,
PIK3R3, PIP4K2A, PIP4K2B, PIP4K2C, PIP5K1A, PIP5K1B, PIP5K1C, PML, PPARG, PPP2CA, PPP2CB, PPP2R1A, PPP2R1B, PPP2R5A, PPP2R5B, PPP2R5C, PPP2R5D, PPP2R5E, PREX2, PRR5, PSMA1, PSMA2, PSMA3, PSMA4, PSMA5,
PSMA6, PSMA7, PSMA8, PSMB1, PSMB10, PSMB11, PSMB2, PSMB3, PSMB4, PSMB5, PSMB6, PSMB7, PSMB8, PSMB9, PSMC1, PSMC2, PSMC3, PSMC4, PSMC5, PSMC6, PSMD10, PSMD11, PSMD12, PSMD13, PSMD14,
PSMD2, PSMD3, PSMD4, PSMD5, PSMD6, PSMD7, PSMD8, PSMD9, PSME1, PSME2, PSME3, PSME4, PSMF1, PTEN, PTPN11, RAC2, RBBP4, RBBP7, RCOR1, REST, RHEB, RHOG, RICTOR, RING1, RNASE1,
RNF146, RNF2, RNMT, RPS27A, RPS6KB2, RPTOR, RRAGA, RRAGB, RRAGC, RRAGD, SALL4, SCMH1, SEM1, SLC38A9, SNAI1, SNAI2, SOS1, SRC, STRN, STUB1, SUZ12, TGFA, THEM4, TNKS, TNKS2,
TNRC6A, TNRC6B, TNRC6C, TP53, TRAF6, TRAT1, TRIB3, TRIM27, TSC2, UBA52, UBB, UBC, USP13, USP7, VAPA, VAV1, WWP2, XIAP
